Organism: Mus musculus
Source: Enrichr library Allen Brain Atlas
Set type: genes expressed above or below the brain average in a brain structure
Resource: http://www.brain-map.org/

Up-regulated or higher (301):
Nid1, Dao, Arhgef37, B3galnt2, Ahctf1, Slc38a5, Aqp5, Cep120, Cbln3, Arhgef26, Hspa14, Inpp5e, Gpr180, Tekt4, Prom1, Vasn, Itga3, CLCA4, Nmral1, Ltbp2, Plekhg2, Galnt13, Appl2, Col4a5, Ntn3,
Dusp5, Cfd, Phc2, Trpc3, Arap1, Il16, Irx4, Mybpc1, Hepacam, Cep76, Ccl25, LOC100507656, Tmem225, Cnksr3, KIAA1377, F2rl2, Or1l8, Npff, Ly6g5b, Sfxn5, A2m, Phactr2, Aph1b, Paqr6, Lgi4,
Mto1, Ptch1, Rora, Btg1, Rpgr, Casp8ap2, Ptpn13, Tjp2, Pask, Col18a1, Itpripl2, Cldn4, Ca7, Crip3, Shisa6, Pkp3, Grid2, Mpeg1, Fgd3, Dap, Dll4, Exph5, Plcb3, Ogg1, Aff1,
Pigg, Fgf7, Tmem239, Hcn4, Lhx1, Prpf38b, Slc67a2, Dusp10, Rdh11, OR1S1, Card6, Pogk, Pcsk4, Slc24a4, Gpr37l1, Runx3, Stk36, Fmo4, Gprc5c, Tnip3, Klk12, Lrp10, Sdr42e1, Rnf19b, Zic2,
Slc39a11, Lgr4, Kcna6, Selenom, Htr1b, Mtnr1b, Vim, Them4, Stil, Cytip, Hbegf, Ablim1, Aqp4, Cdh15, Slc9a3, Creg1, Lrig1, Fuz, Tbx3, Cltrn, Dipk1c, S1pr1, Srd5a2, Add3, Vps33b,
Taar5, Crhr1, Kcnn3, Prss57, Slc35f2, Tex11, Chn2, Selenon, Rusc1, Apoa5, Mtus1, Dcdc5, Myh13, Nat8b-ps, Plin2, Elf3, Eomes, Foxk2, Slmap, Prkg1, Hes3, Hif3a, Cst5, Jup, Cbll1,
Cbln1, B9d1, Casq2, Hsd11b1, Pde1c, Wiz, Hpcal1, LOC100505767, Metrn, Dck, Fam107a, Lcorl, Hmmr, Slc4a4, Serpinh1, Pkd2l2, Atp2a3, Lcat, Pde5a, Kitl, Rprd1b, Arhgap31, Asb2, Zic1, Catsper1,
Ttll5, Tex261, Ntn1, VN1R4, ZNF799, Asph, Gdf10, Prdm16, Ube2l3, Tas2r146-ps1, Abca12, Reln, Zfp865, Zbtb42, Klk4, Pcp2, Zfp593, Acot2, Plk5, Slc50a1, Grm1, Rasa4, Foxp4, Cdc42ep4, Pcsk6,
Gpr63, Dnm3, Als2, Slc35d1, C3ORF58, Calhm2, Lfng, Rcor2, Lrrn4, Xpo5, C1ORF146, Iqcf5, Wt1, Pgpep1l, C20ORF141, Col8a1, Cryba4, Gli1, Cherp, Hipk2, Tfcp2l1, Ints11, Zfp687, Prkcd, Dydc1,
Krt84, Htr5a, Uap1l1, Wif1, Rfx4, Ccdc28b, Mmp24, Or10c1, Odf2, Psd2, Tlr7, Hunk, Slc35c1, Grm4, Pcolce, Slc22a4, Cdh5, Fem1c, KIAA2026, Ptprm, Icmt, Fam107b, Gng13, Chd7, Spag5,
Neurod1, Slc1a6, Wfdc5, Wnt3, Cxcr1, Pdcl, Arhgap5, Timp4, Zic3, Krt76, Mrpl9, Snrk, Fam117a, Kit, Bcar1, C11ORF88, Astn2, Grin2c, En2, Strn3, Or4k1, Slc20a2, Cyth3, Ptprz1, Tnc,
Pfas, C12ORF56, Plxdc1, Dact1, Syne2, Hopx, Tbc1d4, Zfp182, Pcdhgc3, Pax6, Kcnk1, Reg3g, Kif18b, Coro2b, Prex2, Ptprr, Homer3, Nwd1, Stk17b, Fnip2, Rnf135, Slc25a18, Inpp4a, Otx2, Cxcl14,
B3gnt5

Down-regulated or lower (300):
6430548M08Rik, Abca2, Abhd14b, Acp2, Actl6b, Add2, Agpat4, Ak5, Akap10, Amotl1, Anapc4, Ankrd10, Ankrd11, Ankrd46, Ap2s1, Arhgef1, Arl5a, Arl6ip1, Armc5, Armcx1, Armcx2, Arpc1a, Arr3, Ascc2, Aspdh,
Asphd2, Atcay, Rad54l, B3galnt1, Bcl2l2, Bend5, Bin1, Brd8, Brox, C10ORF35, C12ORF10, C5ORF30, Cacna1h, Carhsp1, Cbr1, Ccdc22, Ccdc28a, Cdc42ep2, Cela1, Cenpm, Cer1, Chga, Chrm3, Clta, Cmas,
Cnot10, Cntnap2, Cog2, Col16a1, Comt, Cox7a2, Cox7a2l, Crtac1, Csnk1e, Cyp51, Dbnl, Dcxr, Ddhd1, Ddi2, Dhrs11, Dhx30, Dhx57, Dnajc13, Dnajc21, Dnajc8, Dnlz, Drc3, Dus1l, Dusp19, Dusp26,
Dync1li1, Dynll1, Ect2, Eef1g, Eif3b, Eif3m, Eipr1, Enah, Ep400, Epm2aip1, Erh, Erlin1, Esco1, Evl, Exosc2, Exosc7, Ezh1, Fabp5, Fam110a, Fam98c, Farp2, Fbxo32, Fbxo45, Fermt1, Fgf3,
Fkbp3, Flot2, Frat1, Fto, G3bp2, Gabra3, Gabrb3, Gast, Get3, Gga2, Ggt7, Gle1, Gmfb, Gnb1, Gnpat, Gramd1a, Grin2b, H2az1, Habp4, Hbs1l, Hdac3, Hectd2, Herc2, Hgsnat, Hirip3,
Hk1, Hnrnpd, Hook2, Hsd17b13, Hsd17b4, Ids, Isca1, Kdm4b, KIAA0895, Kras, Lime1, Lingo1, Lmbr1, Lmbrd1, Lmna, Lrrc7, Lsm14a, Lyrm2, Mageb16, Mbd5, Mc4r, Med6, Memo1, Mest, Mettl8,
Mical2, Mllt11, Mns1, Pfn2, Mrpl12, Mtif2, Mtmr6, Mycbp2, Myh11, Myh4, Mypn, N4bp2l1, N4bp2l2, Naca, Nans, Nars2, Nat8l, Ndufb9, Nfx1, Nle1, Nol12, Nol3, Nol6, Nsun2, Nucb2,
Nudc, Nudt1, Nudt2, Nudt9, Ogfod1, Pafah1b2, Pak3, Parp8, Pcdh10, Pcsk1n, Pfdn2, Phf12, Phf23, Phka2, Phlda1, Pip4k2a, Pkn1, Pla2g15, Pld3, Plk4, Plscr3, Ppfia3, Ppm1a, Prpf19, Prr12,
Pus10, Rab24, Rab27b, Rabepk, Rala, Ralyl, Rasgrf2, Rbm6, Rcc1, Rchy1, Rdh16, Resp18, Rexo2, Rhbdd2, Riok2, Ripply3, Rnf180, Rnf2, Robo1, Rpl11, Rpl13a, Rpl23, Rpl24, Rpl27a, Rpl35,
Rpl35a, Rpl37a, Rpl5, Rpl6, Rpl7a, Rpl8, Rps15, Rps21, Rps23, Rps24, Rps25, Rps28, Rps3, Rps8, Rrp7a, Rsph4a, Rsrc1, Sart3, Sav1, Sfxn2, Sgsm1, Sgsm2, Sh3glb2, Skp1, Slc1a1,
Slc25a12, Slc6a7, Slc9a1, Snrnp70, Sod1, Ssbp4, Ssh3, Stmn1, Stmn4, Sugp2, Sult4a1, Sumo1, Swi5, Syn1, Tars1, Tbc1d10b, Tbc1d13, Tbc1d14, Terf1, Thap4, Thoc3, Tkt, Tmbim6, Tmem179, Trappc6b,
Trex1, Trim63, Tro, Tsc22d1, Tspan10, Ttc3, Tuba1b, TUBA3E, Tubb2a, Tubg2, Txndc12, Txndc5, Ube2h, Usp21, Vill, Vps37c, Vsnl1, Vti1b, Wdr47, Wnt9a, Yipf4, Yipf5, Zfp366, Zfp410, Zfyve19

Set: Uvula (IX), granular layer
